# regulation of seed dormancy process

Organism: Arabidopsis thaliana
Source: Gene Ontology annotations
Aspect: biological process
Evidence codes: IBA biological aspect of ancestor; IEP expression pattern; IMP mutant phenotype

Any process that modulates the frequency, rate or extent of seed dormancy process.

Genes annotated directly (15):
- AGP30 (arabinogalactan protein 30): involved in, IMP PMID:14535889
- AT3G27490 (Cysteine/Histidine-rich C1 domain family protein): acts upstream of or within, IMP PMID:26611158
- AT5G56770 (transcription repressor-like protein): involved in, IBA
- ATML1 (Homeobox-leucine zipper family protein / lipid-binding START domain-containing protein): involved in, IEP PMID:24989044
- DOG1 (delay of germination 1): acts upstream of or within, IMP PMID:17065317
- DRT111 (D111/G-patch domain-containing protein): involved in, IMP PMID:32123040
- ET2 (effector of transcription2): acts upstream of or within, IMP PMID:22226340 | involved in, IBA
- GAI (GRAS family transcription factor family protein): involved in, IEP PMID:24989044; IBA
- LIP1: involved in, IEP PMID:24989044
- MYB96 (myb domain protein 96): involved in, IMP PMID:25616734
- PDF2: involved in, IEP PMID:24989044
- RGA1 (GRAS family transcription factor family protein): involved in, IEP PMID:24989044; IBA
- RGL1 (RGA-like 1): involved in, IBA
- RGL2 (RGA-like 2): involved in, IEP PMID:24989044; IBA
- RGL3 (RGA-like protein 3): involved in, IBA

Further genes annotated to more specific terms (3):
- PUM9 (pumilio 9)
- AT4G11040 (Protein phosphatase 2C family protein)
- HAI2 (highly ABA-induced PP2C protein 2)

Identifier: GO:2000033
Parent terms: is a regulation of seed maturation
Regulates: regulates seed dormancy process
Child terms with annotated genes: negative regulation of seed dormancy process (2); positive regulation of seed dormancy process (1)
